Organism: Homo sapiens
Source: Harmonizome dataset HMDB Metabolites of Enzymes
Set type: metabolite
Association: protein-metabolite associations by manual literature curation
Measurement: association by literature curation

Genes (34):
APOA1, APOA4, APOA5, APOB, APOC3, APOE, CD36, CEL, CES1, CETP, CPT1A, CPT1B, CPT2, DGAT1, DGAT2, LIPA, LIPC, LIPE, LIPF, LIPG, LPL, MGLL, MOGAT1, MOGAT2, MOGAT3,
MTTP, P4HB, PLB1, PNLIP, PNLIPRP1, PNLIPRP2, PNPLA3, PNPLA4, SLC27A1

Gene list: TG(16:1(9Z)/24:1(15Z)/20:5(5Z,8Z,11Z,14Z,17Z))
Link: http://www.hmdb.ca/metabolites/HMDB48739
